Organism: Homo sapiens
Source: PathWhiz, Enrichment Map gene sets

Genes (29):
CYP4F2 CYP2J2 PTGIS PRXL2B CYP2B6 TBXAS1 PLA2G4B ALOX12B LTA4H CYP4F8 CYP4A11 GPX1 PTGS1 ALOX15B LTC4S GGT1 PTGDS CYP2C8 AKR1C3 CBR1 CYP4F3 PTGS2 ALOX5 PTGES CYP2U1
ALOX15 EPHX2 ALOX12 CYP2E1

Pathway: Phenylbutazone Action Pathway
Identifier: PW000678
